MP_ABNORMAL_SOMATOTROPH_MORPHOLOGY
Mus musculus, MSigDB 2026.2.Mm, Mammalian Phenotype Ontology

any structural anomaly of an acidophilic cell of the anterior pituitary that produces growth hormone, somatotropin

Exact source: MP:0008322

Members (20):
- Smpd3 (sphingomyelin phosphodiesterase 3, neutral)
- Pax8 (paired box 8)
- Prop1 (paired like homeodomain factor 1)
- Wnt4 (WNT family member 4)
- Gsx1 (GS homeobox 1)
- Pitx2 (paired-like homeodomain transcription factor 2)
- Cga (glycoprotein hormones, alpha subunit)
- Lhx3 (LIM homeobox protein 3)
- Lep (leptin)
- Ghrhr (growth hormone releasing hormone receptor)
- Sox2 (SRY (sex determining region Y)-box 2)
- Drd2 (dopamine receptor D2)
- Egr1 (early growth response 1)
- Insm1 (insulinoma-associated 1)
- Pou1f1 (POU domain, class 1, transcription factor 1)
- Gh (growth hormone)
- Slc6a3 (solute carrier family 6 (neurotransmitter transporter, dopamine), member 3)
- Kl (klotho)
- Dmd (dystrophin, muscular dystrophy)
- Anxa1 (annexin A1)
